# apolipoprotein A-I receptor binding

Organism: Gallus gallus
Source: Gene Ontology annotations
Aspect: molecular function
Evidence codes: IBA biological aspect of ancestor; IEA electronic annotation

Binding to an apolipoprotein A-I receptor.

Genes annotated directly (3):
- APOA1 (apolipoprotein AI): enables, IEA
- ABCA12 (ATP binding cassette subfamily A member 12): enables, IBA
- CDC42 (cell division cycle 42): enables, IEA

Identifier: GO:0034191
Parent terms: is a apolipoprotein receptor binding
